Gene list: SW48 LARGE INTESTINE
Species: Homo sapiens
Database: Enrichr library Cancer Cell Line Encyclopedia
Set type: genes highly expressed in a cancer cell line relative to other lines
Resource: https://portals.broadinstitute.org/ccle/home

Genes (136):
- IGSF9B (immunoglobulin superfamily member 9B)
- KLK7 (kallikrein related peptidase 7)
- ABTB1 (ankyrin repeat and BTB domain containing 1)
- DHDH (dihydrodiol dehydrogenase)
- LOC728978
- ZNF460 (zinc finger protein 460)
- RPL32P3 (ribosomal protein L32 pseudogene 3)
- SPTSSB (serine palmitoyltransferase small subunit B)
- BTC (betacellulin)
- PRELID3A (PRELI domain containing 3A)
- GLS2 (glutaminase 2)
- DDIT3 (DNA damage inducible transcript 3)
- TMEM52 (transmembrane protein 52)
- CAMTA2 (calmodulin binding transcription activator 2)
- RBAK (RB associated KRAB zinc finger)
- ANTKMT (adenine nucleotide translocase lysine methyltransferase)
- ZNF770 (zinc finger protein 770)
- PAQR5 (progestin and adipoQ receptor family member 5)
- KLHDC1 (kelch domain containing 1)
- GNAT3 (G protein subunit alpha transducin 3)
- CYP4A11 (cytochrome P450 family 4 subfamily A member 11)
- PDE4B (phosphodiesterase 4B)
- TSPEAR (thrombospondin type laminin G domain and EAR repeats)
- ZNF37BP (zinc finger protein 37B, pseudogene)
- IFNA21 (interferon alpha 21)
- DMGDH (dimethylglycine dehydrogenase)
- ALDH1L1 (aldehyde dehydrogenase 1 family member L1)
- SLIT1 (slit guidance ligand 1)
- RFNG (RFNG O-fucosylpeptide 3-beta-N-acetylglucosaminyltransferase)
- LOC100506245
- TDO2 (tryptophan 2,3-dioxygenase)
- LOC100505839
- RAB6A (RAB6A, member RAS oncogene family)
- COG5 (component of oligomeric golgi complex 5)
- AGAP11 (ArfGAP with GTPase domain, ankyrin repeat and PH domain 11)
- CCDC85C (coiled-coil domain containing 85C)
- IFNE (interferon epsilon)
- ENTPD2 (ectonucleoside triphosphate diphosphohydrolase 2)
- SDAD1 (SDA1 domain containing 1)
- LINC-PINT (long independently transcribed non-coding RNA, p53 induced transcript)
- LINC01512 (long independently transcribed non-coding RNA 1512)
- ETV7 (ETS variant transcription factor 7)
- ZC3H8 (zinc finger CCCH-type containing 8)
- GPR15 (G protein-coupled receptor 15)
- MIB2 (MIB E3 ubiquitin protein ligase 2)
- KLK10 (kallikrein related peptidase 10)
- GALNT8 (polypeptide N-acetylgalactosaminyltransferase 8)
- PTPRO (protein tyrosine phosphatase receptor type O)
- CPOX (coproporphyrinogen oxidase)
- ABCF2 (ATP binding cassette subfamily F member 2)
- LOC100505635
- SLC35E4 (solute carrier family 35 member E4)
- LOC100507642
- PRDM16 (PR/SET domain 16)
- LSM11 (LSM11, U7 small nuclear RNA associated)
- SUPV3L1 (Suv3 like RNA helicase)
- EDAR (ectodysplasin A receptor)
- EGR3 (early growth response 3)
- LOC100130502
- HLCS (holocarboxylase synthetase)
- KLF3-AS1 (KLF3 antisense RNA 1)
- GDPD1 (glycerophosphodiester phosphodiesterase domain containing 1)
- SOX8 (SRY-box transcription factor 8)
- ZFP2 (ZFP2 zinc finger protein)
- XYLB (xylulokinase)
- TMIE (transmembrane inner ear)
- NTSR1 (neurotensin receptor 1)
- KCNB2 (potassium voltage-gated channel subfamily B member 2)
- LOC100506974 (uncharacterized LOC100506974)
- AKAP3 (A-kinase anchoring protein 3)
- DGCR5 (DiGeorge syndrome critical region gene 5)
- CD36 (CD36 molecule (CD36 blood group))
- LEMD1 (LEM domain containing 1)
- BRF1 (BRF1 general transcription factor IIIB subunit)
- LOC100131691
- SLC2A1 (solute carrier family 2 member 1)
- ALOXE3 (arachidonate epidermal lipoxygenase 3)
- FBXL4 (F-box and leucine rich repeat protein 4)
- NOTUM (notum, palmitoleoyl-protein carboxylesterase)
- FRAS1 (Fraser extracellular matrix complex subunit 1)
- LCN12 (lipocalin 12)
- IFNA1 (interferon alpha 1)
- NOS3 (nitric oxide synthase 3)
- SNHG12 (small nucleolar RNA host gene 12)
- BEGAIN (brain enriched guanylate kinase associated)
- LOC100289187
- ZBTB7C (zinc finger and BTB domain containing 7C)
- ANKMY1 (ankyrin repeat and MYND domain containing 1)
- CCDC110 (coiled-coil domain containing 110)
- IGFL2 (IGF like family member 2)
- LYRM1 (LYR motif containing 1)
- CYP2E1 (cytochrome P450 family 2 subfamily E member 1)
- AXIN2 (axin 2)
- LOC100287576
- ZNF556 (zinc finger protein 556)
- MINAR1 (membrane integral NOTCH2 associated receptor 1)
- C15orf62 (chromosome 15 open reading frame 62)
- FLJ40852
- ALOX12B (arachidonate 12-lipoxygenase, 12R type)
- CFAP92 (cilia and flagella associated protein 92 (putative))
- S100A5 (S100 calcium binding protein A5)
- KCNRG (potassium channel regulator)
- SEMA3B (semaphorin 3B)
- TRMT44 (tRNA methyltransferase 44 homolog)
- ULBP3 (UL16 binding protein 3)
- KLF15 (KLF transcription factor 15)
- LRRC73 (leucine rich repeat containing 73)
- SHF (Src homology 2 domain containing F)
- ZFYVE9 (zinc finger FYVE-type containing 9)
- NFXL1 (nuclear transcription factor, X-box binding like 1)
- MGC14436
- LOC100505912 (uncharacterized LOC100505912)
- TUBE1 (tubulin epsilon 1)
- KSR2 (kinase suppressor of ras 2)
- MIR31HG (MIR31 host gene)
- ZIC5 (Zic family zinc finger 5)
- NTN5 (netrin 5)
- HSD17B1 (hydroxysteroid 17-beta dehydrogenase 1)
- KLHL17 (kelch like family member 17)
- TYSND1 (trypsin like peroxisomal matrix peptidase 1)
- C4orf36 (chromosome 4 open reading frame 36)
- KCNE3 (potassium voltage-gated channel subfamily E regulatory subunit 3)
- LOC143188
- EPB41L4A-AS1 (EPB41L4A antisense RNA 1)
- GRPEL2 (GrpE like 2, mitochondrial)
- MOSPD1 (motile sperm domain containing 1)
- CEP170B (centrosomal protein 170B)
- RRN3 (RNA polymerase I transcription factor RRN3)
- ITPKA (inositol-trisphosphate 3-kinase A)
- BMP4 (bone morphogenetic protein 4)
- FAM149A (family with sequence similarity 149 member A)
- CCNO (cyclin O)
- LGR6 (leucine rich repeat containing G protein-coupled receptor 6)
- CSKMT (citrate synthase lysine methyltransferase)
- CHAC1 (ChaC glutathione specific gamma-glutamylcyclotransferase 1)
- SEMA3G (semaphorin 3G)
